Organism: Homo sapiens
Source: MSigDB 2026.2.Hs, GO molecular function

Members (183):
ABI3BP, ACAN, ADIPOQ, AEBP1, AGRN, AMBN, AMELX, AMELY, ASPN, BGN, BMPER, CCN1, CD4, CHADL, CHI3L1, CILP, COL10A1, COL11A1, COL11A2, COL12A1, COL13A1, COL14A1, COL15A1, COL16A1, COL17A1,
COL18A1, COL19A1, COL1A1, COL1A2, COL21A1, COL22A1, COL23A1, COL24A1, COL25A1, COL27A1, COL28A1, COL2A1, COL3A1, COL4A1, COL4A2, COL4A3, COL4A4, COL4A5, COL4A6, COL5A1, COL5A2, COL5A3, COL6A1, COL6A2, COL6A3,
COL6A5, COL6A6, COL7A1, COL8A1, COL8A2, COL9A1, COL9A2, COL9A3, COLQ, COMP, CRELD1, CTHRC1, DCN, DPT, DSPP, ECM1, EDIL3, EFEMP1, EFEMP2, ELN, EMILIN1, EMILIN2, EMILIN3, ENAM, ESM1,
EYS, FBLN1, FBLN2, FBLN5, FBN1, FBN2, FBN3, FCGBP, FGA, FGB, FGG, FGL2, FMOD, FN1, FRAS1, HAPLN1, HAPLN4, HMCN1, HMCN2, HSPG2, IGFBP7, IMPG1, IMPG2, LAMA1, LAMA2,
LAMA3, LAMA4, LAMA5, LAMB1, LAMB2, LAMB3, LAMB4, LAMC1, LAMC2, LAMC3, LTBP1, LTBP2, LTBP4, LUM, MATN1, MATN2, MATN3, MEGF11, MEPE, MFAP2, MFAP4, MFAP5, MFGE8, MGP, MMRN1,
MMRN2, MUC17, MUC2, MUC3A, MUC4, MUC5AC, MUC5B, MUC6, MXRA5, NID1, NID2, NPNT, NTN4, NTN5, OGN, OPTC, OTOG, OTOGL, PCOLCE, PODN, PODNL1, POSTN, PRELP, PRG2, PRG3,
PRG4, PXDN, SBSPON, SEMG1, SPARC, SPOCK1, SPON1, SRPX, SRPX2, SSPOP, STATH, TECTA, TECTB, TFPI2, TGFBI, THBS1, THBS2, THBS3, THBS4, THSD4, TINAGL1, TNC, TNXB, TUFT1, VCAN,
VTN, VWA1, VWF, ZAN, ZP1, ZP2, ZP3, ZP4

Gene set: GOMF_EXTRACELLULAR_MATRIX_STRUCTURAL_CONSTITUENT
extracellular matrix structural constituent
Exact source: GO:0005201
